GO term: spermidine synthase activity
Species: Gallus gallus
Database: Gene Ontology annotations
Description: Catalysis of the reaction: S-adenosylmethioninamine + putrescine = 5'-methylthioadenosine + spermidine.
Identifier: GO:0004766
Parent terms: is a transferase activity, transferring alkyl or aryl (other than methyl) groups
Aspect: molecular function
Evidence codes: IBA biological aspect of ancestor; IEA electronic annotation

Genes annotated directly (1):
- SRM (spermidine synthase): enables, IEA; IBA
